GO term: cAMP binding
Species: Schizosaccharomyces pombe
Database: Gene Ontology annotations
Description: Binding to cAMP, the nucleotide cyclic AMP (adenosine 3',5'-cyclophosphate).
Identifier: GO:0030552
Synonyms: 3',5' cAMP binding; 3',5'-cAMP binding; adenosine 3',5'-cyclophosphate binding; cyclic AMP binding
Parent terms: is a cyclic nucleotide binding; is a adenyl ribonucleotide binding; is a anion binding
Aspect: molecular function
Evidence codes: IBA biological aspect of ancestor; IMP mutant phenotype

Genes annotated directly (1):
- cgs1 (cAMP-dependent protein kinase regulatory subunit Cgs1): enables, IMP PMID:1657594; IBA
